THYN1
Homo sapiens, miEAA, NPInter mature

microRNAs (3):
- hsa-miR-365a-3p
- hsa-miR-365b-3p
- hsa-miR-532-3p
